Pathway: Activation of NMDA receptors and postsynaptic events
Species: Rattus norvegicus
Database: Reactome, Enrichment Map gene sets
Identifier: R-RNO-442755.1
Note: members projected from human orthologs

Genes (36):
Grin2c Prkar2a Rps6ka2 Prkacb Prkar1a Dlg4 Dlg2 Prkar2b Rps6ka6 Grin2d Camk2a Camkk1 Nefl Gria2 Rps6ka3 Grin3a Gria1 Camk4 Grin2b Camk2d Gria4 Prkar1b Rps6ka1 Actn2 Camk2g
Dlg1 Gria3 Camkk2 Grin2a Calm3 Dlg3 Camk2b Camk1 Prkaca Lrrc7 Grin1
